Multiple epiphyseal dysplasia type 7
Homo sapiens, Orphanet rare diseases and associated genes

A rare multiple epiphyseal dysplasia characterized by mild short stature, joint pain and early-onset osteoarthropathy, frequently requiring joint replacement. Radiographs from affected individuals may manifest features typical of Desbuquois dysplasia, including irregularly shaped capital femoral epiphyses, a short femoral neck (resembles the ''Swedish key'' appearance of the proximal femur) and advanced carpal ossification in the hands. However, some other features typical of Desbuquois dysplasia like joint dislocations, scoliosis, coronal clefts, or other hand anomalies including accessory ossification centers and/or delta phalanx are not observed. Anterior wedging of vertebral bodies, small epiphyses at the knees with metaphyseal flare may be present. Patients have normal metacarpal and phalangeal lengths, no distinctive facies nor neurologic complications.

Identifier: ORPHA:647676
Parent terms: is a Multiple epiphyseal dysplasia

Associated genes (1):
- CANT1 (calcium activated nucleotidase 1): disease-causing germline mutation(s), PMID:28742282
